# MP_ACCUMULATION_OF_GIANT_LYSOSOMES_IN_KIDNEY_RENAL_TUBULE_CELLS

Organism: Mus musculus
Source: MSigDB 2026.2.Mm, Mammalian Phenotype Ontology

buildup of contents in lysosomes in cells of the kidney tubules

Members (10):
- Gusb (glucuronidase, beta)
- Ap3b1 (adaptor-related protein complex 3, beta 1 subunit)
- Neu1 (neuraminidase 1)
- Rab29 (RAB29, member RAS oncogene family)
- Lgmn (legumain)
- Clcn7 (chloride channel, voltage-sensitive 7)
- Rab8a (RAB8A, member RAS oncogene family)
- Lrrk2 (leucine-rich repeat kinase 2)
- Lyst (lysosomal trafficking regulator)
- Acp2 (acid phosphatase 2, lysosomal)

Exact source: MP:0005060
